Relations of Homo sapiens PITX2 in curated interaction databases, through Pathway Commons

PITX2 interacts with AHCYL1 (IntAct/BioGRID) [PMID 26186194, 28514442, 33961781]; AHCYL2 (IntAct/BioGRID) [PMID 26186194, 28514442, 33961781]; ANKRD10 (IntAct) [PMID 32296183]; APEX1 (BioGRID) [PMID 28986522]; ATN1 (IntAct/BioGRID) [PMID 32296183]; CCL11 (IntAct) [PMID 33179750]; CDC37 (IntAct) [PMID 22939624]; CIC (BioGRID) [PMID 29844126]; CTNNB1 (IntAct/BioGRID/HPRD) [PMID 12464179, 19174163, 25241761]; CYSRT1 (IntAct/BioGRID) [PMID 32296183]; DAZAP2 (IntAct/BioGRID) [PMID 32296183]; DDIT4L (IntAct) [PMID 32296183]; DYNLT1 (IntAct/BioGRID) [PMID 32296183]; EP300 (BioGRID) [PMID 33742100]; FOXC1 (IntAct) [PMID 16449236]; FOXC2 (IntAct/BioGRID) [PMID 25609649]; FZR1 (BioGRID) [PMID 33306668]; GPR158 (IntAct) [PMID 20195357]; HDAC1 (BioGRID/HPRD) [PMID 12464179]; HERC5 (BioGRID) [PMID 16884686]; HEY1 (IntAct/BioGRID) [PMID 32296183]; HNRNPK (IntAct) [PMID 19174163]; HNRNPU (IntAct) [PMID 19174163]; HOXA1 (IntAct/BioGRID) [PMID 32296183]; HSP90AB1 (IntAct) [PMID 25910212].
PITX2 interacts with HSPA8 (IntAct) [PMID 25910212]; IER2 (IntAct/BioGRID) [PMID 26186194, 28514442, 33961781]; KAT5 (HPRD) [PMID 12464179]; KRT34 (IntAct/BioGRID) [PMID 32296183]; KRTAP15-1 (IntAct/BioGRID) [PMID 32296183]; KRTAP19-5 (IntAct/BioGRID) [PMID 32296183]; KRTAP19-7 (IntAct/BioGRID) [PMID 32296183]; KRTAP3-3 (IntAct/BioGRID) [PMID 32296183]; KRTAP6-1 (IntAct/BioGRID) [PMID 32296183]; KRTAP7-1 (IntAct/BioGRID) [PMID 32296183]; LEF1 (BioGRID/HPRD) [PMID 15728254]; LRRC46 (IntAct/BioGRID) [PMID 26186194, 28514442, 33961781]; MEF2A (IntAct) [PMID 15466416]; MYC (IntAct) [PMID 21150319]; MYCN (BioGRID) [PMID 35013218]; NCL (IntAct) [PMID 19174163]; NOP2 (BioGRID) [PMID 33961781]; OIP5 (IntAct/BioGRID) [PMID 32296183]; PDLIM1 (HPRD) [PMID 12464179]; PFDN5 (IntAct/BioGRID) [PMID 32296183]; POU2AF1 (IntAct/BioGRID) [PMID 32296183]; PRKACB (IntAct) [PMID 20195357]; PROP1 (HPRD) [PMID 9685346]; PSMB4 (IntAct/BioGRID) [PMID 32296183]; RBPJ (IntAct/BioGRID) [PMID 25609649].
PITX2 interacts with RBPMS (IntAct/BioGRID) [PMID 32296183]; RFC2 (IntAct) [PMID 20195357]; SMAD3 (BioGRID) [PMID 18339718]; SMUG1 (IntAct) [PMID 32296183]; SPMIP9 (IntAct/BioGRID) [PMID 32296183]; TBX22 (IntAct) [PMID 32296183]; TINAGL1 (IntAct/BioGRID) [PMID 32296183]; TLE5 (IntAct/BioGRID) [PMID 32296183]; TRAF1 (IntAct/BioGRID) [PMID 32296183]; TRIB3 (IntAct/BioGRID) [PMID 32296183]; TRIM25 (IntAct/BioGRID) [PMID 16884686, 20211142]; UFSP1 (IntAct/BioGRID) [PMID 32296183]; VGLL3 (IntAct/BioGRID) [PMID 32296183]; WDR5 (BioGRID) [PMID 21531708]; WNT2 (BioGRID) [PMID 23250740]; WNT2B (BioGRID) [PMID 23250740]; WNT5A (BioGRID) [PMID 23250740]; WNT6 (BioGRID) [PMID 23250740]; WNT9A (BioGRID) [PMID 23250740]; WWOX (IntAct/BioGRID) [PMID 32296183]; YBX1 (IntAct) [PMID 19174163]; ZNF34 (BioGRID) [PMID 32296183]; ZNHIT3 (IntAct/BioGRID) [PMID 20211142].
PITX2 is in a complex with ASH2L (CORUM) [PMID 24486544]; KMT2D (CORUM) [PMID 24486544]; PAXIP1 (CORUM) [PMID 24486544]; RBBP5 (CORUM) [PMID 24486544].